negative regulation of post-translational protein modification (GO:1901874)
Homo sapiens, miEAA, GO Annotations indirect mature

microRNAs (86):
- hsa-miR-1207-5p
- hsa-miR-1233-5p
- hsa-miR-125a-3p
- hsa-miR-1273h-5p
- hsa-miR-1296-5p
- hsa-miR-134-3p
- hsa-miR-149-3p
- hsa-miR-1910-3p
- hsa-miR-2278
- hsa-miR-24-3p
- hsa-miR-296-3p
- hsa-miR-29a-3p
- hsa-miR-29b-3p
- hsa-miR-29c-3p
- hsa-miR-30b-3p
- hsa-miR-3154
- hsa-miR-3155a
- hsa-miR-3155b
- hsa-miR-335-5p
- hsa-miR-3611
- hsa-miR-3622b-5p
- hsa-miR-3665
- hsa-miR-3668
- hsa-miR-3689a-3p
- hsa-miR-3689b-3p
- hsa-miR-3689c
- hsa-miR-3714
- hsa-miR-383-3p
- hsa-miR-3915
- hsa-miR-3928-3p
- hsa-miR-3934-5p
- hsa-miR-4253
- hsa-miR-4284
- hsa-miR-4318
- hsa-miR-432-5p
- hsa-miR-4468
- hsa-miR-4496
- hsa-miR-4524b-3p
- hsa-miR-4648
- hsa-miR-4654
- hsa-miR-4662a-3p
- hsa-miR-4677-3p
- hsa-miR-4699-5p
- hsa-miR-4728-5p
- hsa-miR-4736
- hsa-miR-4763-3p
- hsa-miR-4769-5p
- hsa-miR-484
- hsa-miR-493-3p
- hsa-miR-5187-5p
- hsa-miR-539-5p
- hsa-miR-548an
- hsa-miR-548m
- hsa-miR-552-3p
- hsa-miR-5682
- hsa-miR-5683
- hsa-miR-570-3p
- hsa-miR-6089
- hsa-miR-6134
- hsa-miR-6510-5p
- hsa-miR-6511a-5p
- hsa-miR-6757-5p
- hsa-miR-6778-5p
- hsa-miR-6779-5p
- hsa-miR-6780a-5p
- hsa-miR-6785-5p
- hsa-miR-6795-3p
- hsa-miR-6799-5p
- hsa-miR-6808-5p
- hsa-miR-6815-5p
- hsa-miR-6826-3p
- hsa-miR-6862-5p
- hsa-miR-6865-5p
- hsa-miR-6871-3p
- hsa-miR-6883-5p
- hsa-miR-6887-3p
- hsa-miR-6893-5p
- hsa-miR-7-5p
- hsa-miR-7106-5p
- hsa-miR-7150
- hsa-miR-767-5p
- hsa-miR-7854-3p
- hsa-miR-7974
- hsa-miR-7977
- hsa-miR-940
- hsa-miR-98-5p
